# NEURODEVELOPMENTAL DISORDER WITH OR WITHOUT VARIABLE MOVEMENT OR BEHAVIORAL ABNORMALITIES

Organism: Homo sapiens
Source: Rat Genome Database disease ontology annotations
Evidence codes: IAGP association of genotype and phenotype

This disease is an autosomal dominant disorder characterized by mildly to severely impaired intellectual development and, in some patients, movement abnormalities consisting of tremors, cerebellar ataxia, or extrapyramidal symptoms.

Genes annotated directly (1):
- KCNN2 (potassium calcium-activated channel subfamily N member 2): IAGP from ClinVar; IAGP from OMIM; IAGP from ClinVar PMID:16002581; 1 more

Identifier: DOID:9007317
Synonyms: NEDMAB
Parent terms: is a Neurodevelopmental Disorders; is a Motor Disorders
